Relations of Homo sapiens ARHGEF6 in MSigDB transcription factor motif sets, through Pathway Commons

ARHGEF6 has its expression controlled by CEBPA; DDIT3; ELK1; ETS2; FOXA1; FOXF2; FOXO4; GABPA; GABPB2; IRF1; IRF2; IRF8; LEF1; MYB; MYOD1; NF1; REPIN1; STAT1; STAT2; TP53.